Set: mmu-miR-207
Species: Mus musculus
Database: Enrichr library miRTarBase 2017
Set type: experimentally supported targets of a microRNA
Resource: http://mirtarbase.mbc.nctu.edu.tw/

Genes (24):
Itgam Sh3bgrl Preb Prr5l Steap2 Rab3c Ntm Emp2 Nrl Slc22a12 Adcy6 Dzank1 Nab1 Crebrf Txnl4a Pigr Lpl Plcl1 Gda Cplx2 Ubtf Prkag3 Prlr Ascl4
